# female gonad development (GO:0008585)

Organism: Rattus norvegicus
Source: miEAA, GO Annotations indirect mature

microRNAs (4):
rno-miR-146a-5p, rno-miR-29a-3p, rno-miR-34a-3p, rno-miR-378a-3p
